Transcription factor: ZNF519 (zinc finger protein 519)
Species: Homo sapiens
Database: ChEA3 tissue library, other lower GI
Content: genes co-expressed with the factor in samples of this tissue

Co-expressed genes (300):
PUS7L, ZNF37A, TPH2, ZNF280D, CH17-64J14.4, ZNF678, WRN, RP11-453N18.1, ZNF736, MTAP, HTRA4, KANSL1L, ZNF254, AC000367.1, GGNBP1, CAPS2, ZNF638, PFN1P2, DELEC1, B4GALNT2, ASB4, IGFL4, TPRXL, ZNF780A, RP11-536C10.3,
ZNF484, TAS2R64P, TRAPPC3L, RP11-749H20.3, ZNF286A, ALG10B, USP37, ZDHHC15, TECRL, PRDM5, HACE1, NPAP1, ZBTB37, DYNAP, PCM1, ZNF441, STK3, PRTG, KCNV1, TEX35, ZNF43, TAS2R15P, PHF20L1, DDHD1, ZPBP2,
PIAS2, IQCF3, LECT2, ERCC6L2, RIF1, ZNF782, ZNF493, AKR1B15, ZNF141, ZNF480, ZNF649, CFL1P1, ANGEL2, RBM12B, PTEN, STXBP4, MLH3, CCDC169, MATR3, RP11-484L7.2, RP11-526A4.1, PPIP5K2, ZNF717, TET2, ZNF594,
BRWD1, RGR, UGGT2, CTTNBP2, RP11-9J18.1, CPN2, CYP46A1, CLN5, DYNC2H1, ANKRD20A19P, CFAP69, ZNF780B, RAD51B, MAP3K1, AL596220.1, ZNF37BP, OR11A1, ZNF451, PIK3C3, CTD-2554C21.2, TAS2R14, LINC02898, FANCM, AL023806.1, GCSAML,
ZNF644, NUDT13, AC092881.1, PCNX4, CREB1, ATM, ZMYM2, GADL1, RP11-1023L17.1, G2E3, TAS2R30, CPLANE1, ZC3H11D, LRP6, CDH12P2, RORA, FZD3, ATAD2B, WDR41, TOGARAM1, TAS2R19, BNIP3P40, B3GAT1, AC073052.1, KRABD5,
CYB5R4, RUFY3, MON2, ZFYVE16, TAS2R31, POTEC, CHML, RPS4XP5, FNTA, PGBD2, ZNF93, ZNF670-ZNF695, PTPN4, ZNF81, PTBP2, DTWD1, KIAA0825, NAA25, WFDC11, ZNF28, ATR, AP000866.1, UBE3A, SRD5A1, GPATCH2L,
HECTD1, ZNF808, TMC2, TEX9, N4BP2L2, ZNF721, CACNB4, AC002400.1, TESPA1, RP11-342L8.2, ZNF680, SHPRH, MCM9, CCDC88A, ZNF709, CEP85L, CHD1, RP11-780M14.1, ERCC8, USP45, EFCAB13, WHAMMP2, ZNF107, DNAH14, UNC80,
TET1, FBXL4, SMAD2, ZNF84, ATP5F1AP10, ZNF17, ZNF333, ARIH1, MIB1, PDE6C, SHOC1, FLRT2, TRMT5, MGA, RUFY2, RSPRY1, PHIP, WDR89, ZNF772, ATF7IP, TRIM33, PPM1L, ICE2, CLOCK, DNAJB14,
ZNF75D, MMS22L, ZNF248, RICTOR, CBR4, KLHL7, ZNF207, TIGD1, SCAF11, USP31, ANKRD6, ZNF559-ZNF177, PEG3, NXNL2, LHFPL5, ZNF510, MRPL42, AP002962.1, RP11-157K17.5, RP11-631M21.7, DIS3, DZIP3, KATNAL1, VCAN, ZNF699,
ZNF660, DCP2, MYO9A, MED13, LRIG2, MRPS30, RANBP2, SMC6, LINS1, XPO4, SUV39H2, ZBTB44, FCRL5, RBM26, SP4, LRFN5, SMAD5, RC3H1, MTERF1, EPHA6, RP5-1021I20.4, SESN3, TCF12, ATRX, WDR35,
MRE11, ARHGAP28, SLC8A1, KRR1P1, BEND6, ZNF292, EIF4E, MFAP3, ZNF354C, ACSM6, PHC3, RP1-315G1.1, XRCC2, GPR137C, GYPE, ZNF140, HSPE1P13, TRDMT1, ADAM32, UHRF2, ATF2, RP1-224A6.8, SPATA6L, SPATA6, RP11-437B10.1,
FGF13, RAD51AP1P1, CEP43, SPATA7, MTCYBP14, TRPS1, RNF138P1, AC008072.1, NCBP1, ZNF195, PYGO1, RNF152, RASGRP1, IPO11, MKLN1, RALGAPA1, HECTD2, NSD3, PXYLP1, MAP4K3, HDX, KLHL11, RTTN, TCF4, DHX57
